# MTCH1

Organism: Homo sapiens
Source: miEAA, NPInter mature

microRNAs (33):
hsa-miR-3117-3p, hsa-miR-3074-3p, hsa-miR-379-3p, hsa-miR-146b-3p, hsa-miR-1827, hsa-miR-1197, hsa-miR-150-3p, hsa-miR-2278, hsa-miR-548e-3p, hsa-miR-3198, hsa-miR-486-3p, hsa-miR-326, hsa-miR-323a-3p, hsa-miR-431-3p, hsa-miR-548a-3p, hsa-miR-3192-5p, hsa-miR-940, hsa-miR-346, hsa-miR-496, hsa-miR-1244, hsa-miR-921, hsa-miR-4309, hsa-miR-1303, hsa-miR-764, hsa-miR-1910-5p,
hsa-miR-650, hsa-miR-582-3p, hsa-miR-27b-3p, hsa-miR-18a-3p, hsa-miR-330-3p, hsa-miR-361-3p, hsa-miR-2115-3p, hsa-miR-548f-3p
